Organism: Saccharomyces cerevisiae S288C
Source: Gene Ontology annotations
Aspect: biological process
Evidence codes: IBA biological aspect of ancestor; IDA direct assay; IEA electronic annotation; IMP mutant phenotype

Genes annotated directly (8):
- ATG8 (ubiquitin-like protein ATG8): involved in, IMP PMID:28003432
- YFT2 (Yft2p): involved in, IMP PMID:26504167; IMP PMID:29526591; IBA; IEA
- LDB16 (Ldb16p): involved in, IMP PMID:26572621
- NEM1 (Nem1-Spo7 phosphatase catalytic subunit NEM1): involved in, IMP PMID:32349126
- SEI1 (seipin): involved in, IMP PMID:26572621; IMP PMID:32349126
- CDS1 (phosphatidate cytidylyltransferase): involved in, IBA
- PSD1 (phosphatidylserine decarboxylase 1): involved in, IDA PMID:34818062; IMP PMID:34818062
- SCS3 (fatty acyl-CoA diphosphatase): involved in, IMP PMID:26504167; IMP PMID:29526591; IBA; IEA

Complexes and other annotated entities (1):
- Seipin complex: involved in, IMP PMID:26572621

GO term: lipid droplet formation
A process that results in the assembly, arrangement of constituent parts of a lipid droplet.
Identifier: GO:0140042
Synonyms: adiposome formation; lipid body formation; lipid particle formation
Parent terms: is a lipid droplet organization; is a membraneless organelle assembly; part of lipid storage
